Organism: Caenorhabditis elegans
Source: WormBase phenotype annotations

Genes whose perturbation gives this phenotype (5):
- par-4 (Serine/threonine-protein kinase par-4): (allele) WBPaper00038098
- pas-6 (Proteasome subunit alpha type-1): (RNAi) WBPaper00044098
- R12E2.17 (ncRNA): (RNAi) WBPaper00044098
- rpn-6.1 (putative 26S proteasome regulatory subunit rpn-6.1): (RNAi) WBPaper00044098
- rpn-8 (26S proteasome non-ATPase regulatory subunit 7): (RNAi) WBPaper00044098

Phenotype: protein turnover variant
The dynamics of the replacement of old proteins by newly synthesized or modified proteins varies from that of control animals. This phenotype is often measured by fluorescence recovery after photobleaching (FRAP).
Identifier: WBPhenotype:0002010
Parent terms: is a protein metabolism variant
